Set: Mouse Motor Cortex-cluster-Pdgfra+ Oligodendrocyte Precursor Cell
Species: Mus musculus
Database: Enrichr library Azimuth 2023
Set type: marker genes of a cell type
Resource: https://azimuth.hubmapconsortium.org/

Genes (9):
- Prr5l (proline rich 5 like)
- St18 (suppression of tumorigenicity 18)
- Pdgfra (platelet derived growth factor receptor, alpha polypeptide)
- Mal (myelin and lymphocyte protein, T cell differentiation protein)
- Pde4b (phosphodiesterase 4B, cAMP specific)
- Mbp (myelin basic protein)
- Mobp (myelin-associated oligodendrocytic basic protein)
- Mog (myelin oligodendrocyte glycoprotein)
- Cldn11 (claudin 11)
